# abnormal tricuspid valve cusp morphology

Organism: Mus musculus
Source: Mouse Genome Informatics, Mammalian Phenotype annotations of single-gene genotypes

any structural anomaly of the three fibrous triangular components and associated flaps of the tricuspid valve

Genes whose perturbation gives this phenotype (3):
- Col18a1 (collagen, type XVIII, alpha 1): Col18a1<tm1Hms>/Col18a1<tm1Hms> PMID:15254016
- Nfatc1 (nuclear factor of activated T cells, cytoplasmic, calcineurin dependent 1): Nfatc1<tm1Mak>/Nfatc1<tm1Mak> PMID:9515963
- Nkx2-5 (NK2 homeobox 5): Nkx2-5<tm1.1Hkas>/Nkx2-5<+> PMID:25028484; Nkx2-5<tm1.1Krc>/Nkx2-5<+> PMID:25028484

Further genes annotated to more specific terms (1):
Adam17

Identifier: MP:0010622
Synonyms: abnormal right atrioventricular valve cusp morphology; abnormal right atrioventricular valve leaflet morphology; abnormal right AV valve cusp morphology; abnormal right AV valve leaflet morphology; abnormal tricuspid valve leaflet morphology
Parent terms: is a abnormal tricuspid valve morphology
Child terms with annotated genes: thick tricuspid valve cusps (1)
